DACH2 human tf ARCHS4 coexpression
Homo sapiens, Enrichr library ARCHS4 TFs Coexp

Set type: genes whose expression correlates most with the named gene across public RNA-seq samples
Resource: http://amp.pharm.mssm.edu/archs4

Genes (299):
TTC3, CXADR, G6PC2, CCT4P2, NAP1L5, NRCAM, NELL2, TP53BP1, JAKMIP2, MAGED2, SEZ6L, PNMA8A, NRG3, DISP2, CIROZ, RP3-403A15.5, KIF3A, GRIA2, ENTPD3, PRR27, POGLUT2P1, CACNB4, SLC4A10, NEUROD1, LSAMP,
ABI2, TSPYL1, TMOD2, CDH18, PFKFB2, ADGRL3, DPYSL5, TUBAP2, PCDHB2, SKP1, MYT1L, ZNF66, INA, C1orf146, NOVA1, NSUN3, STMN4, SLC35E1P1, FEZ1, XBP1P1, AMN1, BEX5, IFT81, NALCN, LRRC7,
TRIM2, SYT4, PTBP2, MLLT11, KHDRBS3, DPYSL2, RP11-185N2.1, GRIA3, SYNPR, PMCHL2, FBXO21, KIAA1549, STMN1, CCDC82, KIF21A, RUNX1T1, NREP, SNAP91, UCHL1, TUBA1A, IFT38, GRID2IP, CCDC184, PCDH11Y, PCLO,
PLEKHA6, BMERB1, STOX2, LLNLF-187D8.1, PGM2L1, EPHA6, BEX1, RAB1A, MAGI2, NLGN3, VTA1, MAP1B, RTN1, CD200, SYT1, SERP2, FGD4, CCDC90B, CH17-64J14.6, RASGRF1, TMEM35A, ANKS1B, EFL1P1, GPR180, C1orf105,
MAP6, DGKE, GCNT4, KCTD16, DLG2, SCN3A, GNG4, RUFY3, PPP3CA, GGTLC3, ASTN1, NECAP1, FGF9, CCDC197, ZBTB43, SCG3, SERINC4, MAGED4B, SRP14, DAAM1, GDAP1, GALNTL6, KIFAP3, KBTBD6, EFR3B,
PGBD3, C14orf132, TCTN2, MAGEH1, ADCYAP1, PPP2R2B, MORN4, SLC1A6, PABPC5, AKAP9, PPFIA2, TUBB2B, CADM1, BTBD8, FGF14, C11orf71, FAXC, MRPS21P8, ISL1, FTO, CAMTA1, RIMBP2, ZC2HC1A, KCNC2, LNPK,
ANKRD12, MAP3K13, CREG2, NDUFA5, PNMA2, SERINC1, CDH8, C2orf80, ZNF605, NCAM1, PAK5, DPP6, FAT3, SSBP2, SGCB, RP11-632K20.2, TMSB15A, CXXC4, TRAF3IP2, DCDC1, ANKRD34C, NDUFA5P3, SCD5, RP11-673D15.7, ZNF385D,
SRGAP3, LRRC49, PRRG1, RP11-115C21.4, GABRB3, CEP15, PCDHB11, ATRX, SLC25A14, AC005154.8, ENPP5, GABRA3, STMN2, ENPP2, CFAP206, CFAP263, SCN3B, FAM161A, NBEA, CELF4, GET1, ZNF112, ADGRB3, CTNNA2, NUDT3,
AASDHPPT, SPATS2, FAM171B, SYT11, FFAR1, SVOP, NDN, CADM2, EPM2AIP1, MAPK10, GAPDHP20, FNBP1L, TTC9B, GNG2, TBC1D24, KIDINS220, CNTN1, INS, CEP76, ELAVL4, CALM2, RALYL, VAMP4, LMO3, FBXL2,
SCN1A, CACNA1E, AP3B2, KCNE2, SYBU, FAM229B, USP47, SMU1, TMEM130, ATP6V1A, GMNC, RP11-201O14.1, TRAPPC13P1, GAP43, CSRNP3, SGIP1, SUSD4, MAPT, USH2A, RP11-1046B16.1, TCEAL2, GRM7, NMNAT2, RP11-515E23.1, TIGD7,
SCN2A, YWHAQ, ZNF37BP, FAM13C, XKR4, ASXL3, SMAD9, INSYN1, MRFAP1L1, RP11-83M16.4, GSTA4, PPM1E, USP11, NRXN3, EBF1, TUBB2A, MTUS2, KIF5C, FRRS1L, CASR, PTPRO, JPT1, FGF13, LRRTM3, CRMP1,
BEX2, SUSD6, BEX4, NOL4, ANKRD46, TERF2IP, PCDH9, CACNA2D1, PTPN20, UBE2V2, GRIN2B, C11orf87, NECAB1, IAPP, NAP1L3, PAK3, INS-IGF2, B3GALNT1, MAP2, ZBED11, TSPAN7, DNAJC12, NAV3, REEP1
